# inward rectifier potassium channel activity

Organism: Xenopus tropicalis
Source: Gene Ontology annotations
Aspect: molecular function
Evidence codes: IBA biological aspect of ancestor; IEA electronic annotation

Enables the transmembrane transfer of a potassium ion by an inwardly-rectifying voltage-gated channel. An inwardly rectifying current-voltage relation is one where at any given driving force the inward flow of K+ ions exceeds the outward flow for the opposite driving force. The inward-rectification is due to a voltage-dependent block of the channel pore by a specific ligand or ligands, and as a result the macroscopic conductance depends on the difference between membrane voltage and the K+ equilibrium potential rather than on membrane voltage itself.

Genes annotated directly (6):
- kcnh2 (potassium channel, voltage gated eag related subfamily H, member 2): enables, IBA
- kcnh6 (potassium channel, voltage gated eag related subfamily H, member 6): enables, IBA
- kcnh7 (potassium voltage-gated channel subfamily H member 7): enables, IBA
- LOC100489771: contributes to, IBA
- LOC100492899: contributes to, IBA
- LOC116410223: contributes to, IBA

Genes annotated directly: enables, IEA | contributes to, IBA (16):
- kcnj1 (potassium inwardly rectifying channel subfamily J member 1)
- kcnj10 (potassium inwardly rectifying channel subfamily J member 10)
- kcnj11 (potassium inwardly rectifying channel subfamily J member 11)
- kcnj12 (potassium inwardly rectifying channel subfamily J member 12)
- kcnj13 (potassium inwardly rectifying channel subfamily J member 13)
- kcnj14 (potassium inwardly rectifying channel subfamily J member 14)
- kcnj15 (potassium inwardly rectifying channel subfamily J member 15)
- kcnj16 (potassium inwardly rectifying channel subfamily J member 16)
- kcnj2 (potassium inwardly rectifying channel subfamily J member 2)
- kcnj22 (potassium inwardly rectifying channel subfamily J member 22 (provisonal))
- kcnj3 (potassium inwardly rectifying channel subfamily J member 3)
- kcnj4 (potassium inwardly rectifying channel subfamily J member 4)
- kcnj5 (potassium inwardly rectifying channel subfamily J member 5)
- kcnj6 (potassium inwardly rectifying channel subfamily J member 6)
- kcnj8 (potassium inwardly rectifying channel subfamily J member 8)
- LOC100495085 (G protein-activated inward rectifier potassium channel 3)

Genes annotated directly: enables, IEA (4):
- kcnh3 (potassium channel, voltage gated eag related subfamily H, member 3)
- kcnj20 (potassium inwardly rectifying channel subfamily J member 20)
- kcnj9 (potassium inwardly rectifying channel subfamily J member 9)
- LOC108644721 (ATP-sensitive inward rectifier potassium channel 12-like)

Identifier: GO:0005242
Synonyms: Kir channel activity
Parent terms: is a voltage-gated potassium channel activity; is a ligand-gated monoatomic cation channel activity
Child terms with annotated genes: ATP-activated inward rectifier potassium channel activity (2); G-protein activated inward rectifier potassium channel activity (4)
